Organism: Homo sapiens
Source: miEAA, NPInter mature

microRNAs (1):
- hsa-miR-106a-3p

microRNA set: LA16c-23H5.4
